Organism: Homo sapiens
Source: Enrichr library Data Acquisition Method Most Popular Genes
Set type: genes that appear most often in gene set libraries or data types
Resource: http://amp.pharm.mssm.edu/Enrichr

Genes (102):
ACTB ACTG1 AGBL4 ALDOA APCDD1L ARHGAP23P1 ASPHD1 ATCAY ATP5F1B BCL2L14 CALR CCL4L2 CELA2A CLCN1 CLDN3 CLEC12B CSRP3 CTNNA2 DDX5 EEF1A1 EEF1A1P30 EEF2 EIF4G1 EIF4G2 ELAVL3
ENO1 ERICH5 FCRLA FFAR4 FLNA FTH1 GAPDH GRIK1-AS1 HNRNPA2B1 HOXA10-AS HSP90AA1 HSP90AB1 HSP90B1 HSPA5 HSPA8 IGF2-AS IL11 KCNS1 KIAA0319 KRT8P39 LDHA MLLT10P1 MT-ATP6 MT-CO1 MT-CO2
MT-CO3 MT-ND1 MT-ND2 MT-ND4 MT-ND5 MTND5P11 NETO1 PABPC1 PAICSP4 PDZD9 PFN1 PHB1P12 PKM PPIA PSAP PTMA RACK1 RPL13A RPL21P11 RPL21P44 RPL3 RPL4 RPL7 RPLP0 RPS11P6
RPS2 RPS3 RPS6 RPSA RUNDC3B SACK1B SCG3 SCRT1 SEPTIN7P3 SH3GL3 SNORA29 SNORD109A SNRPEP2 SNRPGP10 SPOCK3 SPRR2E SRRM2 TAGLN3 TAT TDRD1 TMSB4X TPT1 TRIM67 TUBA1B UBB
UBC UPP2

Set: RNA-seq
